Organism: Mus musculus
Source: Gene Ontology annotations
Aspect: biological process
Evidence codes: ISO sequence orthology; ISS sequence or structural similarity

Genes annotated directly (2):
- Chp1 (calcineurin-like EF hand protein 1): involved in, ISS; ISO
- Tesc (tescalcin): involved in, ISS; ISO

GO term: positive regulation of sodium:proton antiporter activity
Any process that activates or increases the activity of a sodium:hydrogen antiporter, which catalyzes the reaction: Na+(out) + H+(in) = Na+(in) + H+(out).
Identifier: GO:0032417
Synonyms: positive regulation of sodium:hydrogen antiporter activity; up regulation of sodium:hydrogen antiporter activity; up-regulation of sodium:hydrogen antiporter activity; upregulation of sodium:hydrogen antiporter activity
Parent terms: is a positive regulation of sodium ion transmembrane transporter activity
